microRNA set: positive regulation of protein tyrosine kinase activity (GO:0061098)
Species: Homo sapiens
Database: miEAA, GO Annotations indirect mature

microRNAs (463):
hsa-miR-26b-5p, hsa-miR-374a-5p, hsa-miR-3691-3p, hsa-miR-548t-5p, hsa-miR-4257, hsa-let-7d-5p, hsa-miR-1255b-5p, hsa-miR-3153, hsa-miR-3127-3p, hsa-miR-548i, hsa-miR-6878-5p, hsa-miR-605-5p, hsa-miR-1276, hsa-miR-6748-5p, hsa-miR-4522, hsa-miR-219a-2-3p, hsa-miR-4435, hsa-miR-5680, hsa-miR-1293, hsa-miR-4728-5p, hsa-miR-375-3p, hsa-miR-548w, hsa-miR-4794, hsa-miR-5682, hsa-miR-3124-3p,
hsa-miR-8073, hsa-miR-548aq-5p, hsa-miR-676-5p, hsa-miR-4784, hsa-miR-6090, hsa-miR-6756-5p, hsa-miR-6851-5p, hsa-miR-510-3p, hsa-miR-548am-5p, hsa-miR-138-5p, hsa-miR-6132, hsa-miR-6127, hsa-miR-199a-5p, hsa-miR-4700-5p, hsa-miR-548ay-5p, hsa-miR-1909-3p, hsa-miR-7847-3p, hsa-miR-548ae-5p, hsa-miR-3189-5p, hsa-miR-5591-5p, hsa-miR-4779, hsa-miR-486-3p, hsa-miR-6811-3p, hsa-miR-508-5p, hsa-miR-5008-5p,
hsa-miR-143-3p, hsa-miR-149-3p, hsa-miR-3180-5p, hsa-miR-548ao-5p, hsa-miR-6129, hsa-miR-8089, hsa-miR-122-5p, hsa-miR-128-3p, hsa-miR-6746-5p, hsa-miR-17-5p, hsa-miR-5011-5p, hsa-miR-301b-3p, hsa-miR-892b, hsa-miR-5196-5p, hsa-miR-184, hsa-miR-642a-5p, hsa-miR-130b-3p, hsa-miR-4644, hsa-miR-4252, hsa-miR-146b-3p, hsa-miR-210-3p, hsa-miR-3714, hsa-miR-1283, hsa-miR-22-5p, hsa-miR-4756-5p,
hsa-miR-658, hsa-miR-106b-5p, hsa-miR-221-5p, hsa-miR-588, hsa-miR-6499-3p, hsa-miR-9-5p, hsa-miR-5189-3p, hsa-miR-3126-5p, hsa-miR-215-5p, hsa-miR-98-5p, hsa-miR-6842-5p, hsa-let-7f-5p, hsa-miR-6882-3p, hsa-miR-6756-3p, hsa-miR-4713-5p, hsa-miR-548o-5p, hsa-miR-106a-5p, hsa-miR-873-5p, hsa-miR-5699-5p, hsa-miR-188-3p, hsa-miR-548ad-5p, hsa-miR-6893-5p, hsa-miR-625-5p, hsa-miR-4740-3p, hsa-miR-30b-5p,
hsa-miR-335-5p, hsa-miR-513b-5p, hsa-miR-1911-3p, hsa-miR-5000-3p, hsa-miR-6787-5p, hsa-miR-4796-3p, hsa-miR-4451, hsa-miR-1238-5p, hsa-miR-548az-5p, hsa-miR-6134, hsa-miR-744-5p, hsa-miR-6895-5p, hsa-miR-6797-5p, hsa-miR-877-3p, hsa-miR-211-5p, hsa-miR-5583-5p, hsa-miR-6818-5p, hsa-miR-362-3p, hsa-miR-1285-5p, hsa-miR-204-5p, hsa-miR-4484, hsa-miR-24-3p, hsa-miR-28-5p, hsa-miR-4758-3p, hsa-miR-3122,
hsa-miR-92a-3p, hsa-miR-6875-5p, hsa-miR-5006-3p, hsa-miR-1238-3p, hsa-miR-548s, hsa-miR-4790-3p, hsa-miR-559, hsa-miR-29b-3p, hsa-miR-6840-3p, hsa-miR-4667-5p, hsa-miR-548f-5p, hsa-miR-3937, hsa-miR-6778-5p, hsa-miR-145-5p, hsa-miR-548ax, hsa-miR-125b-1-3p, hsa-miR-6810-3p, hsa-miR-6726-5p, hsa-miR-636, hsa-miR-526b-3p, hsa-miR-4436b-5p, hsa-miR-7110-5p, hsa-miR-3609, hsa-miR-6803-5p, hsa-miR-6766-5p,
hsa-miR-1914-3p, hsa-miR-3150a-3p, hsa-miR-3934-3p, hsa-miR-1233-3p, hsa-miR-92a-2-5p, hsa-miR-4311, hsa-miR-346, hsa-miR-6827-5p, hsa-miR-583, hsa-miR-548ak, hsa-miR-218-5p, hsa-miR-663a, hsa-miR-6745, hsa-miR-6834-5p, hsa-miR-6722-3p, hsa-miR-5702, hsa-miR-1290, hsa-miR-6739-5p, hsa-miR-4673, hsa-miR-488-3p, hsa-miR-3169, hsa-miR-6808-5p, hsa-miR-3912-3p, hsa-miR-4781-5p, hsa-miR-5090,
hsa-miR-301a-3p, hsa-miR-4328, hsa-miR-409-3p, hsa-miR-185-5p, hsa-miR-99a-5p, hsa-miR-6769a-5p, hsa-miR-3943, hsa-miR-193b-3p, hsa-miR-363-5p, hsa-miR-3191-3p, hsa-miR-548au-5p, hsa-miR-7113-5p, hsa-miR-29a-3p, hsa-miR-203a-3p, hsa-miR-6733-5p, hsa-miR-20a-5p, hsa-miR-6871-3p, hsa-miR-320a-3p, hsa-miR-1233-5p, hsa-miR-99b-5p, hsa-miR-324-3p, hsa-miR-8085, hsa-miR-6823-5p, hsa-miR-5681a, hsa-miR-4749-5p,
hsa-miR-4726-5p, hsa-miR-6848-5p, hsa-miR-6856-5p, hsa-miR-3916, hsa-miR-4640-5p, hsa-miR-4747-5p, hsa-miR-20b-5p, hsa-miR-1260a, hsa-miR-4510, hsa-miR-665, hsa-miR-4483, hsa-miR-6079, hsa-miR-8063, hsa-miR-7155-5p, hsa-miR-1321, hsa-let-7g-5p, hsa-let-7e-5p, hsa-miR-25-5p, hsa-miR-18a-5p, hsa-miR-3179, hsa-miR-519b-3p, hsa-miR-6752-5p, hsa-miR-4685-5p, hsa-miR-3156-3p, hsa-miR-548a-5p,
hsa-miR-6130, hsa-miR-4306, hsa-miR-6088, hsa-miR-4436a, hsa-miR-5701, hsa-miR-4732-5p, hsa-miR-454-3p, hsa-miR-6758-5p, hsa-miR-377-5p, hsa-miR-4275, hsa-miR-4731-5p, hsa-miR-542-5p, hsa-miR-6835-5p, hsa-miR-6867-5p, hsa-miR-548e-5p, hsa-miR-194-3p, hsa-miR-6871-5p, hsa-miR-548ar-5p, hsa-miR-548ap-5p, hsa-miR-592, hsa-miR-148a-3p, hsa-miR-6768-3p, hsa-miR-30c-1-3p, hsa-miR-6832-5p, hsa-miR-4793-3p,
hsa-miR-6817-5p, hsa-miR-3125, hsa-miR-5589-5p, hsa-miR-548bb-5p, hsa-miR-654-5p, hsa-miR-920, hsa-miR-1908-5p, hsa-miR-4735-5p, hsa-miR-6831-5p, hsa-miR-4733-3p, hsa-miR-6837-5p, hsa-miR-4719, hsa-miR-33a-3p, hsa-miR-182-3p, hsa-miR-1913, hsa-miR-4716-3p, hsa-miR-455-3p, hsa-miR-4504, hsa-miR-4698, hsa-miR-7703, hsa-miR-3926, hsa-miR-302a-5p, hsa-miR-205-5p, hsa-miR-4437, hsa-miR-6730-5p,
hsa-miR-6751-5p, hsa-miR-30c-5p, hsa-miR-4739, hsa-miR-143-5p, hsa-miR-548g-5p, hsa-miR-1255a, hsa-miR-6801-3p, hsa-miR-939-5p, hsa-miR-548as-5p, hsa-miR-7851-3p, hsa-miR-6731-5p, hsa-miR-505-3p, hsa-miR-2392, hsa-miR-519a-3p, hsa-miR-22-3p, hsa-miR-3119, hsa-miR-125a-5p, hsa-miR-3689d, hsa-miR-6788-5p, hsa-miR-4727-5p, hsa-miR-548h-5p, hsa-miR-2116-3p, hsa-miR-3666, hsa-miR-92b-5p, hsa-miR-3927-3p,
hsa-miR-125b-5p, hsa-miR-512-3p, hsa-miR-4289, hsa-miR-597-5p, hsa-miR-148b-3p, hsa-miR-3973, hsa-miR-3679-3p, hsa-miR-582-3p, hsa-miR-323b-3p, hsa-miR-6815-3p, hsa-miR-6832-3p, hsa-miR-1225-3p, hsa-let-7c-5p, hsa-miR-3123, hsa-miR-670-3p, hsa-miR-124-3p, hsa-miR-4712-3p, hsa-miR-6785-5p, hsa-miR-6133, hsa-miR-532-3p, hsa-miR-6763-5p, hsa-miR-10a-5p, hsa-miR-4477a, hsa-miR-6881-3p, hsa-miR-615-3p,
hsa-miR-6516-5p, hsa-miR-4645-5p, hsa-miR-4769-3p, hsa-miR-150-5p, hsa-miR-940, hsa-miR-132-3p, hsa-miR-6794-5p, hsa-miR-3664-3p, hsa-miR-3129-3p, hsa-miR-202-3p, hsa-miR-603, hsa-miR-3187-3p, hsa-miR-6512-3p, hsa-miR-4506, hsa-miR-6825-5p, hsa-miR-7109-3p, hsa-miR-301a-5p, hsa-miR-329-3p, hsa-miR-4481, hsa-miR-1343-5p, hsa-miR-506-5p, hsa-miR-30c-2-3p, hsa-miR-3175, hsa-miR-3680-5p, hsa-miR-3613-3p,
hsa-miR-4301, hsa-miR-498-5p, hsa-miR-6847-5p, hsa-miR-331-3p, hsa-miR-520g-3p, hsa-miR-4523, hsa-miR-4745-5p, hsa-miR-548an, hsa-miR-16-5p, hsa-miR-1249-5p, hsa-miR-1260b, hsa-miR-212-5p, hsa-miR-548ah-5p, hsa-miR-3150b-3p, hsa-miR-7854-3p, hsa-miR-6826-3p, hsa-miR-6868-5p, hsa-miR-361-5p, hsa-miR-548n, hsa-miR-10b-5p, hsa-miR-490-5p, hsa-miR-4798-3p, hsa-miR-874-5p, hsa-miR-377-3p, hsa-miR-2113,
hsa-miR-1-3p, hsa-miR-548j-5p, hsa-miR-7-2-3p, hsa-miR-449b-3p, hsa-miR-4283, hsa-miR-548d-5p, hsa-miR-3941, hsa-miR-548x-5p, hsa-miR-6744-5p, hsa-miR-187-5p, hsa-miR-7-5p, hsa-miR-6836-5p, hsa-miR-5011-3p, hsa-miR-7-1-3p, hsa-miR-542-3p, hsa-miR-4706, hsa-miR-6775-5p, hsa-miR-520h, hsa-miR-4300, hsa-miR-6859-5p, hsa-miR-4500, hsa-miR-664a-5p, hsa-miR-548aj-5p, hsa-miR-6738-5p, hsa-miR-6755-3p,
hsa-miR-4668-5p, hsa-miR-519d-3p, hsa-miR-4277, hsa-miR-130a-3p, hsa-miR-541-3p, hsa-miR-4789-5p, hsa-miR-3202, hsa-miR-4446-5p, hsa-miR-29c-3p, hsa-miR-548c-5p, hsa-miR-892c-5p, hsa-miR-6883-5p, hsa-miR-4295, hsa-miR-3650, hsa-miR-1292-3p, hsa-miR-5688, hsa-miR-1277-5p, hsa-miR-4789-3p, hsa-let-7a-5p, hsa-miR-6086, hsa-miR-619-3p, hsa-miR-155-5p, hsa-miR-4755-5p, hsa-miR-512-5p, hsa-miR-495-3p,
hsa-miR-5584-3p, hsa-miR-190a-3p, hsa-miR-6880-5p, hsa-miR-548b-5p, hsa-miR-519c-3p, hsa-let-7i-5p, hsa-miR-34a-5p, hsa-miR-6849-3p, hsa-miR-222-5p, hsa-miR-7844-5p, hsa-miR-6846-5p, hsa-miR-19b-3p, hsa-miR-548ab, hsa-miR-1304-3p, hsa-miR-4770, hsa-miR-490-3p, hsa-miR-637, hsa-miR-192-5p, hsa-miR-3161, hsa-miR-93-5p, hsa-miR-6769b-5p, hsa-miR-21-5p, hsa-miR-186-5p, hsa-miR-6780a-3p, hsa-miR-6720-5p,
hsa-miR-5194, hsa-miR-766-3p, hsa-miR-6507-5p, hsa-let-7b-5p, hsa-miR-4533, hsa-miR-504-3p, hsa-miR-4458, hsa-miR-8485, hsa-miR-4701-5p, hsa-miR-548y, hsa-miR-382-5p, hsa-miR-623, hsa-miR-200c-3p
